# CTTNBP2

Organism: Homo sapiens
Source: Harmonizome dataset Pathway Commons Protein-Protein Interactions
Set type: interacting protein
Association: protein-protein associations from low-throughput or high-throughput protein-protein interaction data
Measurement: association by data aggregation

cortactin binding protein 2. This gene encodes a protein with six ankyrin repeats and several proline-rich regions. A similar gene in rat interacts with a central regulator of the actin cytoskeleton. [provided by RefSeq, Jul 2008] (NCBI Entrez Gene Database, 83992)

Genes (65):
ACACA, ALDH18A1, APPL1, BICD2, CACYBP, CCT2, CCT3, CCT4, CCT5, CCT6A, CCT6B, CCT7, CCT8, CEP43, COL4A5, CTTN, CTTNBP2NL, DNAJA2, DYNLL1, FGFR1OP2, GCC2, GOLGA2, HDAC6, HECTD1, HERC2,
IGBP1, KEAP1, MAP4K4, MOB4, NIPSNAP1, OFD1, PDCD10, PGAM5, PPFIA1, PPFIA2, PPFIA3, PPME1, PPP2CA, PPP2CB, PPP2R1A, PPP2R1B, PPP2R2A, PPP2R2D, PPP2R3B, PPP2R5A, PPP2R5B, PPP2R5C, PPP2R5D, PPP2R5E, PROSER2,
RAD21, RUFY3, RUVBL2, SIKE1, SLMAP, STK24, STK25, STRIP1, STRIP2, STRN, STRN3, STRN4, TAOK1, TCP1, ZRANB1

Link: http://www.ncbi.nlm.nih.gov/gene/83992
